Gene list: Fatal familial insomnia
Species: Homo sapiens
Database: Enrichr library Rare Diseases AutoRIF ARCHS4 Predictions
Set type: genes associated with a disease
Resource: https://amp.pharm.mssm.edu/geneshot/

Genes (200):
ABCA2, ABCD1, ABHD12, ABHD8, ABR, ACAP3, ACO2, ACP2, ADAM11, AGAP2, AGAP3, AGPAT3, AIFM3, ALDH4A1, ANAPC2, ANXA11, AP1B1, APH1A, ARF3, ARHGEF10L, ARHGEF11, ARHGEF2, ARL8A, ASPNAT, ATP1A3,
ATP2B2, ATP6V0C, ATXN7L3, BCL2L2, BCL3, BRSK1, BTBD2, C1QC, CALM3, CAMK2A, CAMKK2, CAMTA2, CAPNS1, CAPZB, CD81, CENPB, CHMP4B, CLCN7, CLIP2, CLPTM1, CLSTN3, CLUH, CPLX1, CPLX2, CST3,
CTSB, CTSD, CTSZ, CYP27A1, DAGLA, DCTN1, DGKZ, DLG4, DNAJB2, DNAJC5, DNM1, DPP7, EHD1, FAIM2, FAM163B, FBXL16, FBXO41, FCGRT, FLOT1, GAA, GABRD, GAK, GAS7, GDI1, GIT1,
GLUD1, GNB1, GNB2, GRIN1, GRINA, GRN, GSK3A, HCN2, ICAM1, IDS, IGSF8, ILRUN, INF2, IQSEC1, ISY1-RAB43, ITPK1, KCNAB2, KCNJ9, KIAA0513, KIAA0930, KIF5A, KLC2, KLF16, LAMP1, LGI3,
LMTK1, LYNX1, MAN2B1, MAP3K10, MAPK8IP3, MAPKAPK2, MGAT1, MINK1, MOGS, MTSS2, MTURN, MYO9B, NACC2, NAPA, NCDN, NCS1, NDRG2, NFKB2, NGEF, NINJ1, NUCB1, OGDH, OGFR, PACSIN1, PAQR6,
PDE4A, PDXK, PDZD4, PFKFB3, PHYHIP, PI4KA, PIP5K1C, PLD3, PLEKHB1, PLEKHM2, PNPLA6, PPARD, PPP1R12C, PPP1R9B, PPP2R2C, PPP3R1, PPP6R1, PPP6R2, PRKACA, PRKAR1B, PSAP, PTPA, RAB35, RAB5C, RALGDS,
RAP1GAP, RAPGEF1, REXO1, RP5-1187M17.10, RUSF1, SBF1, SCAF1, SDF4, SEPTIN9, SIRPA, SLC12A5, SLC15A3, SLC17A7, SLC25A23, SLC66A2, SNAP25, SNCB, SNPH, SPRYD3, SPTBN4, SQOR, SRC, SYN1, SYN2, TAOK2,
TBC1D9B, TEF, TFE3, THRA, TICAM1, TLE5, TMBIM1, TMEM127, TMEM63B, TNIP1, TOLLIP, TOM1, TOM1L2, TP53INP2, TPCN1, TPPP, TSC22D4, TUBB4A, UNC93B1, UPF1, USF2, VSNL1, WBP2, XAB2, ZNF865
